MAPK6/MAPK4 Signaling R-HSA-5687128
Homo sapiens, Enrichr library Reactome 2022

Set type: genes taking part in a curated pathway
Resource: https://reactome.org/download-data

Genes (90):
AGO1 AGO2 AGO3 AGO4 ARHGEF7 CCND3 CDC14A CDC42 CDC42EP2 CDC42EP3 CDC42EP5 CDK1 DNAJB1 ETV4 FOXO1 FOXO3 HSPB1 IGF2BP1 JUN KALRN MAPK4 MAPK6 MAPKAPK5 MMP10 MMP2
MOV10 MYC NCOA3 PKN1 PKN2 PRKACB PRKACG PRKCA PSMA1 PSMA2 PSMA3 PSMA4 PSMA5 PSMA6 PSMA7 PSMA8 PSMB1 PSMB10 PSMB11 PSMB2 PSMB3 PSMB4 PSMB5 PSMB6 PSMB7
PSMB8 PSMB9 PSMC1 PSMC2 PSMC3 PSMC4 PSMC5 PSMC6 PSMD10 PSMD11 PSMD12 PSMD13 PSMD14 PSMD2 PSMD3 PSMD4 PSMD5 PSMD6 PSMD7 PSMD8 PSMD9 PSME1 PSME2 PSME3 PSME4
PSMF1 RAG1 RAG2 RNASE1 RPS27A SEM1 SEPTIN7 TNRC6A TNRC6B TNRC6C UBA52 UBB UBC XPO1 ZNF367
